Organism: Canis lupus familiaris
Source: Gene Ontology annotations
Aspect: molecular function
Evidence codes: IEA electronic annotation

Genes annotated directly (1):
- SLC46A1 (solute carrier family 46 member 1): enables, IEA

GO term: methotrexate transmembrane transporter activity
Enables the transfer of methotrexate, 4-amino-10-methylformic acid from one side of a membrane to the other. Methotrexate is a folic acid analogue and a potent competitive inhibitor of dihydrofolate reductase.
Identifier: GO:0015350
Parent terms: is a dicarboxylic acid transmembrane transporter activity; is a xenobiotic transmembrane transporter activity
